Organism: Homo sapiens
Source: singleCellBase
Tissue: Colon

Markers, PMID 31484655 (5):
IL7R, ITGB1, KLRB1, S1PR1, VSIR

Cell type: Lymphocyte cells, Colon
Subtypes: Tumor-infiltrating lymphocytes (TILs)
Papers: Single-Cell Transcriptome Analysis Reveals Gene Signatures Associated with T-cell Persistence Following Adoptive Cell Therapy
